# guanyl nucleotide exchange factor activator activity

Organism: Homo sapiens
Source: Gene Ontology annotations
Aspect: molecular function
Evidence codes: IDA direct assay

Binds to and increases the activity of a guanyl nucleotide exchange factor.

Genes annotated directly (7):
- ATP6AP1 (ATPase H+ transporting accessory protein 1): contributes to, IDA (part of cellular response to amino acid stimulus; part of positive regulation of TORC1 signaling; occurs in lysosomal membrane; directly positively regulates guanyl-nucleotide exchange factor activity) PMID:22053050
- ATP6V0C (ATPase H+ transporting V0 subunit c): contributes to, IDA (part of cellular response to amino acid stimulus; part of positive regulation of TORC1 signaling; occurs in lysosomal membrane; directly positively regulates guanyl-nucleotide exchange factor activity) PMID:22053050; IDA (part of cellular response to amino acid stimulus; part of positive regulation of TORC1 signaling; occurs in lysosomal membrane) PMID:22053050
- ATP6V0D1 (ATPase H+ transporting V0 subunit d1): contributes to, IDA (part of cellular response to amino acid stimulus; part of positive regulation of TORC1 signaling; occurs in lysosomal membrane; directly positively regulates guanyl-nucleotide exchange factor activity) PMID:22053050; IDA (part of cellular response to amino acid stimulus; part of positive regulation of TORC1 signaling; occurs in lysosomal membrane) PMID:22053050
- ATP6V1A (ATPase H+ transporting V1 subunit A): contributes to, IDA (part of cellular response to amino acid stimulus; part of positive regulation of TORC1 signaling; occurs in lysosomal membrane; directly positively regulates guanyl-nucleotide exchange factor activity) PMID:22053050; IDA (part of cellular response to amino acid stimulus; part of positive regulation of TORC1 signaling; occurs in lysosomal membrane) PMID:22053050
- ATP6V1D (ATPase H+ transporting V1 subunit D): contributes to, IDA (part of cellular response to amino acid stimulus; part of positive regulation of TORC1 signaling; occurs in lysosomal membrane; directly positively regulates guanyl-nucleotide exchange factor activity) PMID:22053050; IDA (part of cellular response to amino acid stimulus; part of positive regulation of TORC1 signaling; occurs in lysosomal membrane) PMID:22053050
- ATP6V1E1 (ATPase H+ transporting V1 subunit E1): contributes to, IDA (part of cellular response to amino acid stimulus; part of positive regulation of TORC1 signaling; occurs in lysosomal membrane) PMID:22053050
- ELMO1 (engulfment and cell motility 1): enables, IDA PMID:12134158; IDA (has input DOCK2) PMID:32651375

Identifier: GO:0160124
Parent terms: is a enzyme activator activity
